# MST1R

Organism: Homo sapiens
Source: Enrichr library Enrichr Submissions TF-Gene Coocurrence
Set type: genes that most often occur with a transcription factor in gene lists submitted by users
Resource: http://amp.pharm.mssm.edu/Enrichr

Genes (299):
ABCC3, ADAM8, ADGRG1, ADM, AGRN, AHNAK, AHNAK2, ALDH1A3, ANGPTL4, ANPEP, ANXA1, ANXA2, ANXA3, AP1M2, AQP3, AREG, ATF3, AURKB, AXL, B3GNT3, BCL3, BHLHE40, BIRC3, BIRC5, C3,
CA2, CAPG, CAV1, CAVIN1, CCL2, CCN1, CCN2, CCND1, CD44, CD55, CD9, CDCP1, CDH1, CDH3, CDK1, CDKN1A, CEACAM1, CEBPB, CELSR1, CGN, CHEK2, CLDN4, CLDN7, COL1A1, COL5A1,
COL7A1, CORO2A, CPA4, CREB3L1, CRIP1, CSTB, CXCL1, CXCL10, CXCL2, CXCR4, CYP1B1, CYP2S1, DDR1, DDR2, DLC1, DMKN, DNPEP, DPP4, DSC2, DSP, DUSP4, DUSP5, DUSP6, EDN1, EFNA1,
EFNA2, EFNB2, EGFR, EGLN3, EGR1, EGR2, EHF, ELF3, EMP1, EPCAM, EPHA2, EPHB2, EPS8L1, ERBB2, ERBB3, ERRFI1, EVPL, EZR, F11R, F2RL1, F3, FADS1, FANCA, FAS, FGFR1,
FGFR2, FGFR3, FHL2, FLNB, FLNC, FN1, FOS, FOSL1, FOSL2, FXYD3, GALNT6, GATA3, GBP2, GDF15, GJB3, GPC1, GPRC5A, GPX3, GRB7, GSN, HBEGF, HOOK1, HOOK2, HPGD, HYAL1,
ICAM1, ID1, IER3, IFIH1, IFIT3, IGFBP3, IGFBP6, IL15RA, IL18, IL1B, IL1R2, IL1RN, IL6, IRF1, IRF6, IRS1, ISG20, ITGA2, ITGA3, ITGA6, ITGB4, JAK2, JUN, JUNB, JUP,
KCNN4, KIT, KLF4, KLF5, KRT18, KRT19, KRT7, KRT8, LAD1, LAMA3, LAMA5, LAMB1, LAMB2, LAMB3, LAMC2, LCN2, LFNG, LGALS1, LGALS3, LGALS3BP, LIF, LMNA, LMO7, LOXL2, LPAR1,
LRIG1, LRP1, MAP3K6, MAP3K8, MAPK13, MATN2, MELTF, MET, MLF2, MMP14, MMP2, MMP9, MOCOS, MPZL2, MRTFA, MUC1, MYC, MYLK, NBL1, NCOA3, NDRG1, NECTIN4, NGEF, NOTCH1, NT5E,
NUPR1, OASL, OSER1, PAEP, PCDHB16, PDGFB, PDGFRA, PDGFRB, PDLIM4, PDPK1, PFKFB3, PGF, PKN1, PKP3, PLAC8, PLAT, PLAU, PLAUR, PLEC, PLEK2, PLK1, PLXNB1, POLR1G, PPARG, PPL,
PRDM1, PRG2, PRKCA, PRKCB, PRKCD, PRKCSH, PRNP, PROCR, PRSS8, PRXL2A, PSMB8, PSMB9, PTGES, PTGS2, PTK6, PTP4A3, PTPRF, PXDN, RAB25, RET, RUNX1, S100A10, S100A11, S100A14, S100A16,
S100A4, S100A6, S100A8, SCNN1A, SDC1, SEMA3B, SERPINB5, SERPINB8, SERPINE1, SFN, SGK1, SLC16A3, SLC1A5, SLC2A1, SLC7A11, SLPI, SMAD3, SMPD3, SOCS3, SORL1, SOX9, SPINT1, SPINT2, SPP1, SPRY4,
SRC, ST14, STAT1, TACSTD2, TAP1, TGFBI, TGFBR2, TGM2, THBD, THBS1, TINAGL1, TNC, TNFAIP2, TNFAIP3, TNS4, TRAF3, TSPAN15, TXNIP, UBA7, VDR, VEGFA, VIM, VSIG2, WNT4
